GO term: microtubule stabilizing activity
Species: Mus musculus
Database: Gene Ontology annotations
Description: A protein-containing complex stabilizing activity that prevents dissociation of microtubules.
Identifier: GO:0140778
Parent terms: is a protein-containing complex stabilizing activity
Aspect: molecular function
Evidence codes: IBA biological aspect of ancestor; IDA direct assay; IEA electronic annotation; ISO sequence orthology

Genes annotated directly (5):
- Lima1 (LIM domain and actin binding 1): enables, IEA; ISO
- Map2 (microtubule-associated protein 2): enables, IBA
- Map4 (microtubule-associated protein 4): enables, IBA; ISO
- Map7d2 (MAP7 domain containing 2): enables, IDA PMID:35470240
- Mapt (microtubule-associated protein tau): enables, IBA
